Lymphoblastoid BTO:0000773 X127.126 HM41.GM12340
Homo sapiens, Enrichr library ProteomicsDB 2020

Set type: proteins with high abundance in a cell line or tissue by mass spectrometry
Resource: https://www.proteomicsdb.org/

Genes (394):
ABL1, BAK1, RAP1A, APOC2, MCCC1, GOLGA2, PFN3, KDM6A, MRPL44, SUCLG2, ISCU, AFP, MRPL2, PIK3R2, RRM1, GBF1, PRPF8, CDC23, CYB561A3, CHMP1A, TRPV2, EHD1, LEMD3, CSNK1D, LGSN,
TMX2, PLEKHD1, SLC7A11, NIF3L1, MRPL37, TRAF1, GFM1, PDF, HCFC1, CARM1, NOL11, SCO1, ELOC, MT-ATP6, CPT2, MRPL1, LAPTM5, ZNF280C, TPCN1, TASP1, XPNPEP1, CASZ1, NDUFA7, ZNF460, HDAC3,
IGLV3-1, ARGLU1, DACH1, OXA1L, TM7SF2, GCA, HMGCL, CHMP5, COPS6, CD46, ARHGAP39, APOBEC3F, PLXNA2, COPG1, PRKAG1, FXYD2, PRCC, SLC25A4, GTF2IRD1, NME4, SMN2, SNX12, UQCRQ, BARD1, GPR183,
PACS1, AGA, GAS6, SH3KBP1, ZCCHC4, WDR43, PSMB8, EIF2B1, TRERF1, CYP7B1, ITIH3, CUL2, ZMPSTE24, ZNF668, COMMD4, SLAMF1, GPR15, CD226, LATS1, TTC21B, DNTTIP1, NOAZFP, PARP9, OXCT1, RNF113A,
TRAPPC9, PGP, MTIF2, REST, LARP4B, COX14, SS18, VPS36, PCID2, CNOT1, SHCBP1, ERO1B, TRA2A, NUB1, TERF1, RSL24D1, ZCCHC9, FBXO11, NMNAT1, ITGB8, DNAAF10, ELOA, ERAP1, ATAD1, DRAP1,
PRKAR1A, FAM193A, MRPL58, MOGS, GHDC, TMOD1, TNRC6C, VMA22, ACCS, NT5DC4, ASCC2, SLC35F2, UBR5, SCFD2, LLPH, ELF1, SREBF2, MRPL52, IL4I1, AKT1, IVD, SMC1B, IGHA2, TMED5, SDR39U1,
MRTO4, ARHGAP10, MEF2D, TOE1, ANKRD35, WDR5, CAMK2D, MRPS10, TTC33, RPL7L1, ALG3, RIC1, IKBKB, SOS1, DZIP3, RAVER1, PRIM1, OSBPL3, NSUN4, MRPL17, FLAD1, KDSR, MRPS6, RGL2, TMOD2,
TTC3, EVI5, YME1L1, CLCC1, VTI1A, ELP2, FAM114A2, MANSC1, DNAJC19, MBD2, POC5, ARFGAP1, CHMP2B, COPS7A, SNX5, MED6, BTK, SIK2, TTN, MRPL45, ACSL1, IBA57, RAB3GAP1, EPC1, CTSA,
TBX3, TRIM23, CTSH, LNPEP, MCM5, ASF1B, SNX14, NELFE, PLEKHF1, COQ5, PRPF38A, UTP15, PRC1, IFI44, TEX264, SELENOS, POLI, RPIA, GPRIN1, COMMD6, TYK2, STAM, BCOR, PARN, RABL3,
SRP68, EMC4, PQBP1, F9, AGPAT5, ARPC1A, FIP1L1, ATP2B3, DDX19B, FCER1G, ATP6V0C, RIGI, ZNF891, NFKB2, FHIP2A, IFIT5, CSNK2A2, LY75, PEX19, LARP6, LYRM4, ZNHIT6, TPRKB, AHDC1, TSNAX,
PMPCA, OMA1, CBFA2T2, TRIM25, PHF21A, SRRT, NUDT9, ERI3, TMEM87B, TFEB, MRPL13, ZBTB2, IGFBP3, OSBPL11, ORC6, TMEM70, CEND1, ARL3, SENP6, F10, SHOC2, ZNF706, ADAR, CHMP2A, CD82,
USF1, CRYZ, RFC4, ATP6V1D, SPP2, AFG3L2, RFC2, SUMF2, MRPL3, CR2, ARL1, ATG101, STAT3, SLC43A3, STARD13, ISG20, GPATCH4, TRAPPC12, NRDC, GUF1, COPS3, F2, FAAP100, CIRBP, VTA1,
IDI1, TNRC18, RAB24, STAP1, AP2A1, PAAF1, DNAJC3, SGTA, PTPN1, SLC25A20, PMPCB, INTS11, CARS2, FUCA1, IGBP1, UCHL5, ATR, C4BPA, NSDHL, DARS2, POLA2, NSF, MYOC, NAGK, CSPP1,
GMPPB, CHMP3, ZBTB7A, TOP2B, DHRS4, EAF1, ERLIN2, TUBGCP4, LAMP3, MEN1, QPCTL, KMO, DDX27, FDXR, MED28, SEC24D, NOL7, TTC1, ANKLE2, SDHD, NDEL1, SEL1L, SP1, AHCTF1, RGS14,
KXD1, SMPD4, RNASEH1, GPRIN3, PYCR2, VRK3, IGLL5, PSMD14, CD58, ERI1, PSMG2, CARS1, RAB8B, USP40, GNB3, UBE2G2, PEX11B, M6PR, DPP9, LYST, PRRC1, ANAPC1, ALG11, SAR1B, ADAT1,
POLR1B, NDUFV3, RNF146, MRPL22, ISG20L2, FAM120A, FPGS, ARID3A, LARP1, RSPRY1, LMTK2, PCLO, IMP3, PMVK, ETV6, PHF12, CD79A, TXNDC11, ECSIT
